Organism: Homo sapiens
Source: Enrichr library BioPlex 2017
Set type: proteins that physically interact with the named protein or belong to its complex
Resource: http://bioplex.hms.harvard.edu/

Genes (15):
GNG4, STX12, PALM2AKAP2, ADGRG5, PEX19, ZACN, HTR3A, VAPA, ZFYVE27, SLC44A5, SPINT2, FAM187B, FASLG, FPR2, TMEM171

Gene set: MOSPD2
